# photoreceptor ribbon synapse

Organism: Macaca mulatta
Source: Gene Ontology annotations
Aspect: cellular component
Evidence codes: IEA electronic annotation

A ribbon synapse between a retinal photoreceptor cell (rod or cone) and a retinal bipolar cell. These contain a plate-like synaptic ribbon.

Genes annotated directly: is active in, IEA (10):
- EGFLAM (EGF like, fibronectin type III and laminin G domains)
- ATP2B2 (ATPase plasma membrane Ca2+ transporting 2)
- SH3GL2 (SH3 domain containing GRB2 like 2, endophilin A1)
- PACSIN1 (protein kinase C and casein kinase substrate in neurons 1)
- CTBP2 (C-terminal binding protein 2)
- ATP2B1 (ATPase plasma membrane Ca2+ transporting 1)
- CPLX3 (complexin 3)
- CACNB2 (calcium voltage-gated channel auxiliary subunit beta 2)
- DAG1 (dystroglycan 1)
- CLTC (clathrin heavy chain)

Identifier: GO:0098684
Parent terms: is a ribbon synapse
